Organism: Drosophila melanogaster
Source: FlyEnrichr library GO Biological Process GeneRIF
Set type: genes linked to the term through PubMed papers that mention both

Genes (16):
Sos Esyt2 pav 192347 Rac1 tutl bdl vn Dscam1 mid drk dos Hr51 Khc sli Ptp69D

Gene set: axon extension (GO:0048675)
